Disease: developmental and epileptic encephalopathy 15
Species: Homo sapiens
Database: Rat Genome Database disease ontology annotations
Description: A developmental and epileptic encephalopathy that has material basis in homozygous or compound heterozygous mutation in the ST3GAL3 gene on chromosome 1p34.
Identifier: DOID:0080414
Synonyms: DEE15; early infantile epileptic encephalopathy 15; EIEE15
Parent terms: is a early infantile epileptic encephalopathy; is a autosomal recessive disease; is a developmental and epileptic encephalopathy
Evidence codes: IAGP association of genotype and phenotype

Genes annotated directly (1):
- ST3GAL3 (ST3 beta-galactoside alpha-2,3-sialyltransferase 3): IAGP from ClinVar; IAGP from OMIM; IAGP from ClinVar PMID:16199547; 3 more
